Gene list: 2 iron, 2 sulfur cluster binding (GO:0051537)
Species: Danio rerio
Database: FishEnrichr library GO Molecular Function 2018
Set type: genes annotated to a Gene Ontology molecular function

Genes (10):
ciapin1, si:ch211-212d10, iscub, LOC559859, fxn, isca1, sdhb, isca2, rfesd, cisd2
